# endoplasmic reticulum mannose trimming

Organism: Saccharomyces cerevisiae S288C
Source: Gene Ontology annotations
Aspect: biological process
Evidence codes: IEA electronic annotation; IMP mutant phenotype

Any protein alpha-1,2-demannosylation that takes place in the endoplasmic reticulum quality control compartment (ERQC).

Genes annotated directly (1):
- MNL1 (alpha-1,2-mannosidase MNL1): involved in, IMP PMID:27053108; IEA

Identifier: GO:1904380
Synonyms: ER mannose trimming; ER protein alpha-1,2-demannosylation; protein alpha-1,2-demannosylation in endoplasmic reticulum; protein alpha-1,2-demannosylation in endoplasmic reticulum quality control compartment; protein alpha-1,2-demannosylation in ER; protein alpha-1,2-demannosylation in ER quality control compartment
Parent terms: is a protein alpha-1,2-demannosylation
